Organism: Danio rerio
Source: FishEnrichr library GO Biological Process 2018
Set type: genes annotated to a Gene Ontology biological process

Genes (36):
abraa, abrab, arid5b, bcl10, chuk, cops5, cradd, crtc1a, crtc1b, crtc2, crtc3, fli1, gtf2a2, ikbkb, irak1, irak3, jmy, malt1, malt3, mbtps2, neurog1, ppargc1a, ppargc1b, pprc1, rnf25,
si:dkey-29b11, si:dkey-93h22, sox19a, sox19b, sox1a, sox1b, sox2, sox3, terf2ip, tlr9, ube2nb

Gene list: positive regulation of sequence-specific DNA binding transcription factor activity (GO:0051091)
